GO term: metanephric glomerulus development
Species: Macaca mulatta
Database: Gene Ontology annotations
Description: The progression of the metanephric glomerulus over time from its initial formation until its mature state. The metanephric glomerulus is a capillary tuft which forms a close network with the visceral epithelium (podocytes) and the mesangium to form the filtration barrier and is surrounded by Bowman's capsule in nephrons of the mature vertebrate kidney, or metanephros.
Identifier: GO:0072224
Synonyms: metanephric glomerular development
Parent terms: is a glomerulus development; part of metanephric nephron development
Child terms with annotated genes: metanephric glomerulus vasculature development (5); metanephric glomerular epithelium development (1); metanephric glomerulus morphogenesis (3)
Aspect: biological process
Evidence codes: IEA electronic annotation

Genes annotated directly (1):
- LGR4 (leucine rich repeat containing G protein-coupled receptor 4): involved in, IEA

Further genes annotated to more specific terms (6):
CD34, NPHS2, OSR1, PDGFRA, PDGFRB, TCF21
